# PMC6434253 F2

Organism: Homo sapiens
Source: Enrichr library PFOCR Pathways 2023
Set type: genes read from a pathway figure of a published paper
Resource: https://pfocr.wikipathways.org/

Genes (15):
- KRAS (KRas proto-oncogene, GTPase)
- MTOR (mechanistic target of rapamycin kinase)
- MYC (MYC proto-oncogene, bHLH transcription factor)
- ZNF76 (zinc finger protein 76)
- YLPM1 (YLP motif containing 1)
- CHUK (component of inhibitor of nuclear factor kappa B kinase complex)
- JUN (Jun proto-oncogene, AP-1 transcription factor subunit)
- EGFR (epidermal growth factor receptor)
- SHC1 (SHC adaptor protein 1)
- ERBB3 (erb-b2 receptor tyrosine kinase 3)
- GRB2 (growth factor receptor bound protein 2)
- PAK1 (p21 (RAC1) activated kinase 1)
- LYN (LYN proto-oncogene, Src family tyrosine kinase)
- NRAS (NRAS proto-oncogene, GTPase)
- AKT3 (AKT serine/threonine kinase 3)

Study: PMC6434253
